brain morphogenesis
Homo sapiens, Harmonizome dataset GO Biological Process Annotations 2025

The process in which the anatomical structures of the brain are generated and organized. The brain is one of the two components of the central nervous system and is the center of thought and emotion. It is responsible for the coordination and control of bodily activities and the interpretation of information from the senses (sight, hearing, smell, etc.). (Gene Ontology, GO_0048854)

Link: http://amigo.geneontology.org/amigo/term/GO:0048854
Set type: biological process
Association: gene-biological process associations from curated gene annotations
Measurement: association by literature curation

Genes (10):
- PAFAH1B1 (platelet activating factor acetylhydrolase 1b regulatory subunit 1)
- VPS51 (VPS51 subunit of GARP complex)
- SHANK3 (SH3 and multiple ankyrin repeat domains 3)
- FBXW11 (F-box and WD repeat domain containing 11)
- BBS2 (Bardet-Biedl syndrome 2)
- PAX2 (paired box 2)
- BBS4 (Bardet-Biedl syndrome 4)
- CTNNA2 (catenin alpha 2)
- MKKS (MKKS centrosomal shuttling protein)
- SPEF2 (sperm flagellar and cilia associated 2)
